Phenotype: chemical compound accumulation: increased (cobalt(2+))
Species: Saccharomyces cerevisiae S288C
Database: Saccharomyces Genome Database phenotype annotations
Parent terms: is a chemical compound accumulation: increased

Genes whose perturbation gives this phenotype (102):
- YIR016W (uncharacterized protein): null, homozygous diploid, cobalt dichloride (1mM), cobalt sensitive null mutant accumulates cobalt after treatment with CoCl2 for 12 hrs PMID:31904504
- NRK1 (ribosylnicotinamide kinase): null, homozygous diploid, cobalt dichloride (1mM), cobalt sensitive null mutant accumulates cobalt after treatment with CoCl2 for 12 hrs PMID:31904504
- ARC18 (Arc18p): null, homozygous diploid, cobalt dichloride (1mM), cobalt sensitive null mutant accumulates cobalt after treatment with CoCl2 for 12 hrs PMID:31904504
- LAA1 (AP-1 complex accessory protein LAA1): null, homozygous diploid, cobalt dichloride (1mM), cobalt sensitive null mutant accumulates cobalt after treatment with CoCl2 for 12 hrs PMID:31904504
- CLG1 (Clg1p): null, homozygous diploid, cobalt dichloride (1mM), cobalt sensitive null mutant accumulates cobalt after treatment with CoCl2 for 12 hrs PMID:31904504
- RPS6A (40S ribosomal protein eS6 RPS6A): null, homozygous diploid, cobalt dichloride (1mM), cobalt sensitive null mutant accumulates cobalt after treatment with CoCl2 for 12 hrs PMID:31904504
- XRS2 (Xrs2p): null, homozygous diploid, cobalt dichloride (1mM), cobalt sensitive null mutant accumulates cobalt after treatment with CoCl2 for 12 hrs PMID:31904504
- RPS25A (40S ribosomal protein eS25 RPS25A): null, homozygous diploid, cobalt dichloride (1mM), cobalt sensitive null mutant accumulates cobalt after treatment with CoCl2 for 12 hrs PMID:31904504
- ENT4 (Ent4p): null, homozygous diploid, cobalt dichloride (1mM), cobalt sensitive null mutant accumulates cobalt after treatment with CoCl2 for 12 hrs PMID:31904504
- YBL083C: null, homozygous diploid, cobalt dichloride (1mM), cobalt sensitive null mutant accumulates cobalt after treatment with CoCl2 for 12 hrs PMID:31904504
- VPS28 (ESCRT-I subunit protein VPS28): null, homozygous diploid, cobalt dichloride (1mM), cobalt sensitive null mutant accumulates cobalt after treatment with CoCl2 for 12 hrs PMID:31904504
- BSD2 (Bsd2p): null, classical genetics PMID:9115231
- UME1 (Ume1p): null, homozygous diploid, cobalt dichloride (1mM), cobalt sensitive null mutant accumulates cobalt after treatment with CoCl2 for 12 hrs PMID:31904504
- DAP1 (Dap1p): null, homozygous diploid, cobalt dichloride (1mM), cobalt sensitive null mutant accumulates cobalt after treatment with CoCl2 for 12 hrs PMID:31904504
- VPS45 (Vps45p): null, homozygous diploid, cobalt dichloride (1mM), cobalt sensitive null mutant accumulates cobalt after treatment with CoCl2 for 12 hrs PMID:31904504
- UBC13 (E2 ubiquitin-conjugating protein UBC13): null, homozygous diploid, cobalt dichloride (1mM), cobalt sensitive null mutant accumulates cobalt after treatment with CoCl2 for 12 hrs PMID:31904504
- YOR062C (uncharacterized protein): null, homozygous diploid, cobalt dichloride (1mM), cobalt sensitive null mutant accumulates cobalt after treatment with CoCl2 for 12 hrs PMID:31904504
- BRO1 (Bro1p): null, homozygous diploid, cobalt dichloride (1mM), cobalt sensitive null mutant accumulates cobalt after treatment with CoCl2 for 12 hrs PMID:31904504
- CAM1 (translation elongation factor EF1B gamma): null, homozygous diploid, cobalt dichloride (1mM), cobalt sensitive null mutant accumulates cobalt after treatment with CoCl2 for 12 hrs PMID:31904504
- UBP1 (ubiquitin-specific protease UBP1): null, homozygous diploid, cobalt dichloride (1mM), cobalt sensitive null mutant accumulates cobalt after treatment with CoCl2 for 12 hrs PMID:31904504
- PEP3 (tethering complex subunit PEP3): null, homozygous diploid, cobalt dichloride (1mM), cobalt sensitive null mutant accumulates cobalt after treatment with CoCl2 for 12 hrs PMID:31904504
- RRP6 (exosome nuclease subunit RRP6): null, homozygous diploid, cobalt dichloride (1mM), cobalt sensitive null mutant accumulates cobalt after treatment with CoCl2 for 12 hrs PMID:31904504
- LPL1 (putative hydrolase): null, homozygous diploid, cobalt dichloride (1mM), cobalt sensitive null mutant accumulates cobalt after treatment with CoCl2 for 12 hrs PMID:31904504
- ADO1 (adenosine kinase): null, homozygous diploid, cobalt dichloride (1mM), cobalt sensitive null mutant accumulates cobalt after treatment with CoCl2 for 12 hrs PMID:31904504
- CNB1 (calcineurin regulatory subunit B): null, homozygous diploid, cobalt dichloride (1mM), cobalt sensitive null mutant accumulates cobalt after treatment with CoCl2 for 12 hrs PMID:31904504
- SRN2 (ESCRT-I subunit protein SRN2): null, homozygous diploid, cobalt dichloride (1mM), cobalt sensitive null mutant accumulates cobalt after treatment with CoCl2 for 12 hrs PMID:31904504
- PHO80 (Pho80p): null, homozygous diploid, cobalt dichloride (1mM), cobalt sensitive null mutant accumulates cobalt after treatment with CoCl2 for 12 hrs PMID:31904504
- SPF1 (ion-transporting P-type ATPase SPF1): null, homozygous diploid, cobalt dichloride (1mM), cobalt sensitive null mutant accumulates cobalt after treatment with CoCl2 for 12 hrs PMID:31904504
- HSP104 (chaperone ATPase HSP104): null, homozygous diploid, cobalt dichloride (1mM), cobalt sensitive null mutant accumulates cobalt after treatment with CoCl2 for 12 hrs PMID:31904504
- VMA16 (H(+)-transporting V0 sector ATPase subunit c''): null, homozygous diploid, cobalt dichloride (1mM), cobalt sensitive null mutant accumulates cobalt after treatment with CoCl2 for 12 hrs PMID:31904504
- YPL102C: null, homozygous diploid, cobalt dichloride (1mM), cobalt sensitive null mutant accumulates cobalt after treatment with CoCl2 for 12 hrs PMID:31904504
- NUP170 (Nup170p): null, homozygous diploid, cobalt dichloride (1mM), cobalt sensitive null mutant accumulates cobalt after treatment with CoCl2 for 12 hrs PMID:31904504
- VPS5 (sorting nexin 1): null, homozygous diploid, cobalt dichloride (1mM), cobalt sensitive null mutant accumulates cobalt after treatment with CoCl2 for 12 hrs PMID:31904504
- YVH1 (tyrosine protein phosphatase YVH1): null, homozygous diploid, cobalt dichloride (1mM), cobalt sensitive null mutant accumulates cobalt after treatment with CoCl2 for 12 hrs PMID:31904504
- TSA1 (thioredoxin peroxidase TSA1): null, homozygous diploid, cobalt dichloride (1mM), cobalt sensitive null mutant accumulates cobalt after treatment with CoCl2 for 12 hrs PMID:31904504
- GCN1 (Gcn1p): null, homozygous diploid, cobalt dichloride (1mM), cobalt sensitive null mutant accumulates cobalt after treatment with CoCl2 for 12 hrs PMID:31904504
- IRC14 (Dubious open reading frame; unlikely to encode a functional protein, based on available experimental and comparative sequence data; partially overlaps the verified gene YOR136W; null mutant displays increased levels of spontaneous Rad52 foci): null, homozygous diploid, cobalt dichloride (1mM), cobalt sensitive null mutant accumulates cobalt after treatment with CoCl2 for 12 hrs PMID:31904504
- YEH2 (sterol esterase): null, homozygous diploid, cobalt dichloride (1mM), cobalt sensitive null mutant accumulates cobalt after treatment with CoCl2 for 12 hrs PMID:31904504
- CUE1 (Cue1p): null, homozygous diploid, cobalt dichloride (1mM), cobalt sensitive null mutant accumulates cobalt after treatment with CoCl2 for 12 hrs PMID:31904504
- VPH1 (H(+)-transporting V0 sector ATPase subunit a): null, homozygous diploid, cobalt dichloride (1mM), cobalt sensitive null mutant accumulates cobalt after treatment with CoCl2 for 12 hrs PMID:31904504
- VPS13 (membrane morphogenesis protein VPS13): null, homozygous diploid, cobalt dichloride (1mM), cobalt sensitive null mutant accumulates cobalt after treatment with CoCl2 for 12 hrs PMID:31904504
- BUL1 (ubiquitin-ubiquitin ligase BUL1): null, homozygous diploid, cobalt dichloride (1mM), cobalt sensitive null mutant accumulates cobalt after treatment with CoCl2 for 12 hrs PMID:31904504
- FRA1 (aminopeptidase P): null, homozygous diploid, cobalt dichloride (1mM), cobalt sensitive null mutant accumulates cobalt after treatment with CoCl2 for 12 hrs PMID:31904504
- SPT4 (transcription elongation factor SPT4): null, homozygous diploid, cobalt dichloride (1mM), cobalt sensitive null mutant accumulates cobalt after treatment with CoCl2 for 12 hrs PMID:31904504
- KGD4 (alpha-ketoglutarate dehydrogenase subunit KGD4): null, homozygous diploid, cobalt dichloride (1mM), cobalt sensitive null mutant accumulates cobalt after treatment with CoCl2 for 12 hrs PMID:31904504
- VPS60 (Vps60p): null, homozygous diploid, cobalt dichloride (1mM), cobalt sensitive null mutant accumulates cobalt after treatment with CoCl2 for 12 hrs PMID:31904504
- CLN2 (cyclin CLN2): null, homozygous diploid, cobalt dichloride (1mM), cobalt sensitive null mutant accumulates cobalt after treatment with CoCl2 for 12 hrs PMID:31904504
- VMA5 (H(+)-transporting V1 sector ATPase subunit C): null, homozygous diploid, cobalt dichloride (1mM), cobalt sensitive null mutant accumulates cobalt after treatment with CoCl2 for 12 hrs PMID:31904504
- RIE1 (Rie1p): null, homozygous diploid, cobalt dichloride (1mM), cobalt sensitive null mutant accumulates cobalt after treatment with CoCl2 for 12 hrs PMID:31904504
- PGD1 (Pgd1p): null, homozygous diploid, cobalt dichloride (1mM), cobalt sensitive null mutant accumulates cobalt after treatment with CoCl2 for 12 hrs PMID:31904504
- DOA1 (Doa1p): null, homozygous diploid, cobalt dichloride (1mM), cobalt sensitive null mutant accumulates cobalt after treatment with CoCl2 for 12 hrs PMID:31904504
- ALG5 (dolichyl-phosphate beta-glucosyltransferase): null, homozygous diploid, cobalt dichloride (1mM), cobalt sensitive null mutant accumulates cobalt after treatment with CoCl2 for 12 hrs PMID:31904504
- RAD57 (putative DNA-dependent ATPase RAD57): null, homozygous diploid, cobalt dichloride (1mM), cobalt sensitive null mutant accumulates cobalt after treatment with CoCl2 for 12 hrs PMID:31904504
- HIR1 (Hir1p): null, homozygous diploid, cobalt dichloride (1mM), cobalt sensitive null mutant accumulates cobalt after treatment with CoCl2 for 12 hrs PMID:31904504
- SND2 (Snd2p): null, homozygous diploid, cobalt dichloride (1mM), cobalt sensitive null mutant accumulates cobalt after treatment with CoCl2 for 12 hrs PMID:31904504
- SFP1 (zinc-coordinating transcription factor SFP1): null, homozygous diploid, cobalt dichloride (1mM), cobalt sensitive null mutant accumulates cobalt after treatment with CoCl2 for 12 hrs PMID:31904504
- DSK2 (ubiquitin domain-containing protein DSK2): null, homozygous diploid, cobalt dichloride (1mM), cobalt sensitive null mutant accumulates cobalt after treatment with CoCl2 for 12 hrs PMID:31904504
- KRE1 (Kre1p): null, homozygous diploid, cobalt dichloride (1mM), cobalt sensitive null mutant accumulates cobalt after treatment with CoCl2 for 12 hrs PMID:31904504
- GAL2 (galactose permease GAL2): null, homozygous diploid, cobalt dichloride (1mM), cobalt sensitive null mutant accumulates cobalt after treatment with CoCl2 for 12 hrs PMID:31904504
- VRP1 (Vrp1p): null, homozygous diploid, cobalt dichloride (1mM), cobalt sensitive null mutant accumulates cobalt after treatment with CoCl2 for 12 hrs PMID:31904504
- EPS1 (protein disulfide isomerase EPS1): null, homozygous diploid, cobalt dichloride (1mM), cobalt sensitive null mutant accumulates cobalt after treatment with CoCl2 for 12 hrs PMID:31904504
- TCB1 (tricalbin): null, homozygous diploid, cobalt dichloride (1mM), cobalt sensitive null mutant accumulates cobalt after treatment with CoCl2 for 12 hrs PMID:31904504
- SGS1 (ATP-dependent DNA helicase SGS1): null, homozygous diploid, cobalt dichloride (1mM), cobalt sensitive null mutant accumulates cobalt after treatment with CoCl2 for 12 hrs PMID:31904504
- YJL107C (uncharacterized protein): null, homozygous diploid, cobalt dichloride (1mM), cobalt sensitive null mutant accumulates cobalt after treatment with CoCl2 for 12 hrs PMID:31904504
- PHO85 (cyclin-dependent serine/threonine-protein kinase PHO85): null, homozygous diploid, cobalt dichloride (1mM), cobalt sensitive null mutant accumulates cobalt after treatment with CoCl2 for 12 hrs PMID:31904504
- NPT1 (nicotinate phosphoribosyltransferase): null, homozygous diploid, cobalt dichloride (1mM), cobalt sensitive null mutant accumulates cobalt after treatment with CoCl2 for 12 hrs PMID:31904504
- NCL1 (tRNA (cytosine-C5-)-methyltransferase): null, homozygous diploid, cobalt dichloride (1mM), cobalt sensitive null mutant accumulates cobalt after treatment with CoCl2 for 12 hrs PMID:31904504
- SKI2 (SKI complex RNA helicase subunit SKI2): null, homozygous diploid, cobalt dichloride (1mM), cobalt sensitive null mutant accumulates cobalt after treatment with CoCl2 for 12 hrs PMID:31904504
- API2 (Api2p): null, homozygous diploid, cobalt dichloride (1mM), cobalt sensitive null mutant accumulates cobalt after treatment with CoCl2 for 12 hrs PMID:31904504
- SNU66 (U4/U6-U5 snRNP complex subunit SNU66): null, homozygous diploid, cobalt dichloride (1mM), cobalt sensitive null mutant accumulates cobalt after treatment with CoCl2 for 12 hrs PMID:31904504
- WHI5 (transcriptional repressor WHI5): null, homozygous diploid, cobalt dichloride (1mM), cobalt sensitive null mutant accumulates cobalt after treatment with CoCl2 for 12 hrs PMID:31904504
- RAD6 (E2 ubiquitin-conjugating protein RAD6): null, homozygous diploid, cobalt dichloride (1mM), cobalt sensitive null mutant accumulates cobalt after treatment with CoCl2 for 12 hrs PMID:31904504
- UGO1 (mitofusin complex protein UGO1): null, homozygous diploid, cobalt dichloride (1mM), cobalt sensitive null mutant accumulates cobalt after treatment with CoCl2 for 12 hrs PMID:31904504
- YOR331C: null, homozygous diploid, cobalt dichloride (1mM), cobalt sensitive null mutant accumulates cobalt after treatment with CoCl2 for 12 hrs PMID:31904504
- CKB2 (casein kinase 2 regulatory subunit CKB2): null, homozygous diploid, cobalt dichloride (1mM), cobalt sensitive null mutant accumulates cobalt after treatment with CoCl2 for 12 hrs PMID:31904504
- ARV1 (sterol homeostasis protein ARV1): null, homozygous diploid, cobalt dichloride (1mM), cobalt sensitive null mutant accumulates cobalt after treatment with CoCl2 for 12 hrs PMID:31904504
- VPS65 (Dubious open reading frame; unlikely to encode a functional protein, based on available experimental and comparative sequence data; not conserved in closely related Saccharomyces species; 75% of ORF overlaps the verified gene SFH1; deletion causes a vacuolar protein sorting defect and blocks anaerobic growth): null, homozygous diploid, cobalt dichloride (1mM), cobalt sensitive null mutant accumulates cobalt after treatment with CoCl2 for 12 hrs PMID:31904504
- RPL22A (60S ribosomal protein eL22 RPL22A): null, homozygous diploid, cobalt dichloride (1mM), cobalt sensitive null mutant accumulates cobalt after treatment with CoCl2 for 12 hrs PMID:31904504
- UBC7 (E2 ubiquitin-conjugating protein UBC7): null, homozygous diploid, cobalt dichloride (1mM), cobalt sensitive null mutant accumulates cobalt after treatment with CoCl2 for 12 hrs PMID:31904504
- SNF5 (Snf5p): null, homozygous diploid, cobalt dichloride (1mM), cobalt sensitive null mutant accumulates cobalt after treatment with CoCl2 for 12 hrs PMID:31904504
- YNL296W: null, homozygous diploid, cobalt dichloride (1mM), cobalt sensitive null mutant accumulates cobalt after treatment with CoCl2 for 12 hrs PMID:31904504
- SWD1 (COMPASS subunit protein SWD1): null, homozygous diploid, cobalt dichloride (1mM), cobalt sensitive null mutant accumulates cobalt after treatment with CoCl2 for 12 hrs PMID:31904504
- YML012C-A: null, homozygous diploid, cobalt dichloride (1mM), cobalt sensitive null mutant accumulates cobalt after treatment with CoCl2 for 12 hrs PMID:31904504
- SAM37 (SAM complex subunit SAM37): null, homozygous diploid, cobalt dichloride (1mM), cobalt sensitive null mutant accumulates cobalt after treatment with CoCl2 for 12 hrs PMID:31904504
- RPL6A (60S ribosomal protein eL6 RPL6A): null, homozygous diploid, cobalt dichloride (1mM), cobalt sensitive null mutant accumulates cobalt after treatment with CoCl2 for 12 hrs PMID:31904504
- RRD2 (peptidylprolyl isomerase RRD2): null, homozygous diploid, cobalt dichloride (1mM), cobalt sensitive null mutant accumulates cobalt after treatment with CoCl2 for 12 hrs PMID:31904504
- VPS9 (guanine nucleotide exchange factor VPS9): null, homozygous diploid, cobalt dichloride (1mM), cobalt sensitive null mutant accumulates cobalt after treatment with CoCl2 for 12 hrs PMID:31904504
- NCS6 (Ncs6p): null, homozygous diploid, cobalt dichloride (1mM), cobalt sensitive null mutant accumulates cobalt after treatment with CoCl2 for 12 hrs PMID:31904504
- HDA3 (Hda3p): null, homozygous diploid, cobalt dichloride (1mM), cobalt sensitive null mutant accumulates cobalt after treatment with CoCl2 for 12 hrs PMID:31904504
- VPS24 (ESCRT-III subunit protein VPS24): null, homozygous diploid, cobalt dichloride (1mM), cobalt sensitive null mutant accumulates cobalt after treatment with CoCl2 for 12 hrs PMID:31904504
- YPL257W (uncharacterized protein): null, homozygous diploid, cobalt dichloride (1mM), cobalt sensitive null mutant accumulates cobalt after treatment with CoCl2 for 12 hrs PMID:31904504
- URE2 (glutathione peroxidase): null, homozygous diploid, cobalt dichloride (1mM), cobalt sensitive null mutant accumulates cobalt after treatment with CoCl2 for 12 hrs PMID:31904504
- FRE8 (putative ferric-chelate reductase): null, homozygous diploid, cobalt dichloride (1mM), cobalt sensitive null mutant accumulates cobalt after treatment with CoCl2 for 12 hrs PMID:31904504
- YLR374C: null, homozygous diploid, cobalt dichloride (1mM), cobalt sensitive null mutant accumulates cobalt after treatment with CoCl2 for 12 hrs PMID:31904504
- SOL4 (6-phosphogluconolactonase SOL4): null, homozygous diploid, cobalt dichloride (1mM), cobalt sensitive null mutant accumulates cobalt after treatment with CoCl2 for 12 hrs PMID:31904504
- YMR265C (uncharacterized protein): null, homozygous diploid, cobalt dichloride (1mM), cobalt sensitive null mutant accumulates cobalt after treatment with CoCl2 for 12 hrs PMID:31904504
- PEX30 (peroxisome biogenesis protein): null, homozygous diploid, cobalt dichloride (1mM), cobalt sensitive null mutant accumulates cobalt after treatment with CoCl2 for 12 hrs PMID:31904504
- CSF1 (Csf1p): null, homozygous diploid, cobalt dichloride (1mM), cobalt sensitive null mutant accumulates cobalt after treatment with CoCl2 for 12 hrs PMID:31904504
- RPL20B (60S ribosomal protein eL20 RPL20B): null, homozygous diploid, cobalt dichloride (1mM), cobalt sensitive null mutant accumulates cobalt after treatment with CoCl2 for 12 hrs PMID:31904504
- MNN11 (alpha-1,6-mannosyltransferase): null, homozygous diploid, cobalt dichloride (1mM), cobalt sensitive null mutant accumulates cobalt after treatment with CoCl2 for 12 hrs PMID:31904504
- CSM4 (Csm4p): null, homozygous diploid, cobalt dichloride (1mM), cobalt sensitive null mutant accumulates cobalt after treatment with CoCl2 for 12 hrs PMID:31904504
- PEX29 (Pex29p): null, homozygous diploid, cobalt dichloride (1mM), cobalt sensitive null mutant accumulates cobalt after treatment with CoCl2 for 12 hrs PMID:31904504
